# Muscular dystrophy and myopathy_Paediatric

Organism: Homo sapiens
Source: PanelApp Australia gene panels (green: diagnostic grade; amber: borderline; red: low evidence)

This panel was developed and is maintained by VCGS and RMH. It contains genes typically associated with congenital muscular dystrophies and myopathies, which are characterised by weakness at birth, muscle biopsy showing dystrophic or myopathic changes, raised CK, and sometimes structural brain abnormalities. It also contains some genes that cause disorders with overlapping clinical features. Please use the Myopathy_SuperPanel if a broader differential diagnosis is being considered.

Genes on the panel (146):
- ACTA1 (actin alpha 1, skeletal muscle): green, (both monoallelic and biallelic; Nemaline myopathy 3, autosomal dominant or recessive, MIM# 161800) PMID:19562689 PMID:15236405
- ACTN2 (actinin alpha 2): green, (monoallelic; Congenital Myopathy 8 (MIM#618654; MONDO: 0032852)) PMID:30701273
- ADSS1 (adenylosuccinate synthase 1): green, (biallelic; Nemaline myopathy MONDO:0018958) PMID:32646962
- ALG14 (ALG14 UDP-N-acetylglucosaminyltransferase subunit): green, (biallelic; Myasthenic syndrome, congenital, 15, without tubular aggregates 616227; Intellectual developmental disorder with epilepsy, behavioral abnormalities, and coarse )
- ASCC1 (activating signal cointegrator 1 complex subunit 1): green, (biallelic; Congenital Myopathy - MONDO:0019952) PMID:35838082
- ASCC3 (activating signal cointegrator 1 complex subunit 3): green, (biallelic; Intellectual developmental disorder, autosomal recessive 81, MIM# 620700) PMID:35047834 PMID:21937992
- ATP6V1A (ATPase H+ transporting V1 subunit A): green, (biallelic; Cutis laxa, autosomal recessive, type IID MIM#617403) PMID:33320377
- B3GALNT2 (beta-1,3-N-acetylgalactosaminyltransferase 2): green, (biallelic; Muscular dystrophy-dystroglycanopathy (congenital with brain and eye anomalies, type A, 11, MIM# 615181; MONDO:0014071) PMID:23453667 PMID:33290285
- B3GNT2 (UDP-GlcNAc:betaGal beta-1,3-N-acetylglucosaminyltransferase 2): amber, (biallelic; Muscular dystrophy-dystroglycanopathy) PMID:23359570 PMID:23877401
- B3GNT4 (UDP-GlcNAc:betaGal beta-1,3-N-acetylglucosaminyltransferase 4): red, (biallelic; Hereditary neurological disease, MONDO:0100545, B3GNT4-related) PMID:41444428
- B4GAT1 (beta-1,4-glucuronyltransferase 1): green, (biallelic; Muscular dystrophy-dystroglycanopathy (congenital with brain and eye anomalies), type A, 13 MIM# 615287) PMID:23359570 PMID:23877401
- BBOX1 (gamma-butyrobetaine hydroxylase 1): amber, (biallelic; Carnitine deficiency, MONDO:0017716, BBOX1-related) PMID:41022783
- BET1 (Bet1 golgi vesicular membrane trafficking protein): amber, (biallelic; Muscular dystrophy, congenital, with rapid progression, MIM# 254100) PMID:34779586
- BIN1 (bridging integrator 1): green, (both monoallelic and biallelic (but biallelic mutations cause a more severe disease form); Centronuclear myopathy 2 (MONDO: 0009709; MIM#255200)) PMID:17676042 PMID:29950440
- CACNA1S (calcium voltage-gated channel subunit alpha1 S): green, (both monoallelic and biallelic; Congenital myopathy MONDO:0019952) PMID:28012042 PMID:31227654
- CACNB1 (calcium voltage-gated channel auxiliary subunit beta 1): amber, (biallelic; Congenital muscular dystrophy MONDO:0020121, CACNB1-related) PMID:41023410
- CAPN3 (calpain 3): amber, (biallelic; Muscular dystrophy, limb-girdle, autosomal recessive 1	253600)
- CASQ1 (calsequestrin 1): amber, (monoallelic; tubular aggregate myopathy MONDO:0008051) PMID:38982518
- CAV3 (caveolin 3): green, (monoallelic; Caveolinopathy MONDO:0016146) PMID:38982518 PMID:30174172
- CAVIN1 (caveolae associated protein 1): green, (biallelic; Lipodystrophy, congenital generalized, type 4 (MIM#613327)) PMID:19726876 PMID:12116229
- CCDC78 (coiled-coil domain containing 78): amber, (monoallelic; Centronuclear Myopathy (MIM#614807; MONDO: 0018947)) PMID:22818856
- CFL2 (cofilin 2): green, (biallelic; Nemaline myopathy 7 (MONDO:0012538; MIM#610687)) PMID:17160903 PMID:22560515
- CHKB (choline kinase beta): green, (biallelic; Muscular dystrophy, congenital, megaconial type, MIM# 602541) PMID:21665002 PMID:23692895
- CHRNA1 (cholinergic receptor nicotinic alpha 1 subunit): amber, (both monoallelic and biallelic; Congenital myopathy MONDO:0019952) PMID:36634413 PMID:38982518
- CHRND (cholinergic receptor nicotinic delta subunit): red, (monoallelic; congenital myopathy MONDO:0019952) PMID:38982518
- CHST14 (carbohydrate sulfotransferase 14): green, (biallelic; Ehlers-Danlos syndrome, musculocontractural type 1 MIM# 601776) PMID:26373698 PMID:20842734
- CIAO1 (cytosolic iron-sulfur assembly component 1): green, (biallelic; Multiple mitochondrial dysfunctions syndrome 10, MIM#620960) PMID:38411040 PMID:38196629
- CNTN1 (contactin 1): amber, (biallelic; Congenital Myopathy 12, Compton-North myopathy (MONDO:0012929; MIM#612540)) PMID:10926398
- COL12A1 (collagen type XII alpha 1 chain): green, (biallelic; Ullrich congenital muscular dystrophy 2 , MIM# 616470) PMID:24334604 PMID:28973083
- COL4A1 (collagen type IV alpha 1 chain): amber, (monoallelic; Angiopathy, hereditary, with nephropathy, aneurysms, and muscle cramps MIM#611773; Brain small vessel disease with or without ocular anomalies MIM#175780) PMID:23065703 PMID:20818663
- COL4A2 (collagen type IV alpha 2 chain): red, (monoallelic; Brain small vessel disease 2	614483) PMID:30315939
- COL6A1 (collagen type VI alpha 1 chain): green, (both monoallelic and biallelic (but biallelic mutations cause a more severe disease form); Bethlem myopathy MIM#158810; Ullrich congenital muscular dystrophy MIM#254090) PMID:20301676 PMID:25535305
- COL6A2 (collagen type VI alpha 2 chain): green, (unknown)
- COL6A3 (collagen type VI alpha 3 chain): green, (unknown)
- COL9A2 (collagen type IX alpha 2 chain): amber, (monoallelic; Epiphyseal dysplasia, multiple, 2	MIM#600204) PMID:20508815 PMID:20358595
- COL9A3 (collagen type IX alpha 3 chain): amber, (monoallelic; Epiphyseal dysplasia, multiple, 3, with or without myopathy	MIM#600969) PMID:10655510
- COMP (cartilage oligomeric matrix protein): amber, (monoallelic; Epiphyseal dysplasia, multiple, 1	MIM#132400) PMID:20508815 PMID:14684695
- CRPPA (CDP-L-ribitol pyrophosphorylase A): green, (biallelic; Muscular dystrophy-dystroglycanopathy (congenital with brain and eye anomalies), type A, 7, MIM# 614643; Muscular dystrophy-dystroglycanopathy (limb-girdle), ty) PMID:22522421 PMID:23217329
- CSMD1 (CUB and Sushi multiple domains 1): green, (biallelic; complex neurodevelopmental disorder MONDO:0100038)
- DAG1 (dystroglycan 1): green, (biallelic; Muscular dystrophy-dystroglycanopathy (congenital with brain and eye anomalies), type A, 9; Muscular dystrophy-dystroglycanopathy (limb-girdle), type C, 9, 6138) PMID:21388311 PMID:25934851
- DHX16 (DEAH-box helicase 16): green, (monoallelic; Neuromuscular disease and ocular or auditory anomalies with or without seizures (MIM#618733; MONDO:0032890)) PMID:36211162 PMID:37664979
- DMD (dystrophin): green, (x-linked; Duchenne muscular dystrophy (MIM#310200); Becker muscular dystrophy (MIM#300376))
- DNAJB4 (DnaJ heat shock protein family (Hsp40) member B4): green, (biallelic; Congenital Myopathy 21 with early respiratory failure  (MIM#620326; MONDO:005336)) PMID:36264506
- DNAJB6 (DnaJ heat shock protein family (Hsp40) member B6): green, (unknown)
- DNM2 (dynamin 2): green, (monoallelic; Autosomal dominant centronuclear myopathy MONDO:0008048) PMID:17932957 PMID:19122038
- DOLK (dolichol kinase): green, (biallelic; DK1-CDG, MONDO:0012556; Congenital disorder of glycosylation, type Im, MIM# 610768) PMID:17273964 PMID:22242004
- DPAGT1 (dolichyl-phosphate N-acetylglucosaminephosphotransferase 1): green, (biallelic; tubular aggregate myopathy MONDO:0008051) PMID:38982518 PMID:38443029
- DPM1 (dolichyl-phosphate mannosyltransferase subunit 1, catalytic): green, (unknown)
- DPM2 (dolichyl-phosphate mannosyltransferase subunit 2, regulatory): amber, (biallelic; Congenital disorder of glycosylation, type Iu, MIM# 615042) PMID:23109149
- DPM3 (dolichyl-phosphate mannosyltransferase subunit 3, regulatory): green, (biallelic; Muscular dystrophy-dystroglycanopathy (limb-girdle), type C, 15 , MIM#612937; Muscular dystrophy-dystroglycanopathy (congenital with impaired intellectual devel) PMID:31266720 PMID:28803818
- DST (dystonin): green, (biallelic; Congenital myopathy 29 with contractures, MIM# 621510; Lethal congenital contracture syndrome 12, MIM# 621511)
- DTNA (dystrobrevin alpha): green, (monoallelic; Muscular dystrophy, MONDO:0020121, DTNA-related)
- DYNC1H1 (dynein cytoplasmic 1 heavy chain 1): green, (monoallelic; Spinal muscular atrophy, lower extremity-predominant 1, (MIM#158600; MONDO:0008026)) PMID:25609763
- DYSF (dysferlin): green, (unknown)
- EMD (emerin): green, (x-linked; Emery-Dreifuss muscular dystrophy 1, X-linked	310300) PMID:31802929
- EPG5 (ectopic P-granules 5 autophagy tethering factor): green, (biallelic; Vici Syndrome (MONDO: 0009452; MIM#242840)) PMID:23222957
- EXOSC3 (exosome component 3): red, (biallelic; congenital myopathy MONDO:0019952) PMID:30025162 PMID:38982518
- FAM111B (FAM111 trypsin like peptidase B): green, (monoallelic; Hereditary sclerosing poikiloderma with tendon and pulmonary involvement MONDO:0014310) PMID:27748098
- FHL1 (four and a half LIM domains 1): green, (x-linked; Reducing body myopathy, X-linked 1a, severe, infantile or early childhood onset, MIM# 300717) PMID:19716112 PMID:20186852
- FILIP1 (filamin A interacting protein 1): green, (biallelic; Neuromuscular disorder, congenital, with dysmorphic facies, MIM# 620775) PMID:36943452 PMID:37163662
- FKBP14 (FKBP prolyl isomerase 14): green, (biallelic; Ehlers-Danlos syndrome, kyphoscoliotic and deafness type MONDO:0013800) PMID:31132235
- FKRP (fukutin related protein): green, (biallelic; myopathy caused by variation in FKRP MONDO:0700066) PMID:11592034 PMID:11741828
- FKTN (fukutin): green, (biallelic; Muscular dystrophy-dystroglycanopathy MONDO:0018276) PMID:9690476 PMID:19017726
- FOXK2 (forkhead box K2): red, (monoallelic; Myopathy, MONDO:0005336, FOXK2-related) PMID:40410591
- FOXP3 (forkhead box P3): red, (x-linked; congenital myopathy MONDO:0019952) PMID:38982518
- FXR1 (FMR1 autosomal homolog 1): green, (biallelic; Congenital myopathy 9B, proximal, with minicore lesions (MIM#618823; MONDO:0032937)) PMID:30770808 PMID:35393337
- GGPS1 (geranylgeranyl diphosphate synthase 1): green, (biallelic; Muscular dystrophy, congenital hearing loss, and ovarian insufficiency syndrome, MIM# 619518; Muscular dystrophy) PMID:32403198
- GMPPB (GDP-mannose pyrophosphorylase B): green, (unknown)
- GOLGA2 (golgin A2): green, (biallelic; Developmental delay with hypotonia, myopathy, and brain abnormalities, MIM 620240) PMID:26742501
- GOSR2 (golgi SNAP receptor complex member 2): green, (biallelic; Muscular dystrophy, congenital, with or without seizures, MIM# 620166) PMID:29855340
- HACD1 (3-hydroxyacyl-CoA dehydratase 1): green, (biallelic; Congenital myopathy 11 (MIM#619967; MONDO:0019952)) PMID:32426512 PMID:27939133
- HMGCS1 (3-hydroxy-3-methylglutaryl-CoA synthase 1): green, (biallelic; Congenital myopathy 28 with rigid spine, MIM# 621433) PMID:39531736
- HRAS (HRas proto-oncogene, GTPase): green, (monoallelic; Congenital myopathy with excess of muscle spindles (MIM#218040); Costello syndrome, congenital myopathy with excess of muscle spindles type (MIM#218040)) PMID:17412879
- IDUA (alpha-L-iduronidase): red, (biallelic; congenital myopathy MONDO:0019952) PMID:38982518
- INPP4A (inositol polyphosphate-4-phosphatase type I A): green, (biallelic; Neurodevelopmental disorder with growth impairment, quadriparesis, and poor or absent speech, MIM# 621354)
- INPP5K (inositol polyphosphate-5-phosphatase K): green, (biallelic; Muscular dystrophy, congenital, with cataracts and intellectual disability MIM#617404) PMID:28190456 PMID:28190459
- ITGA7 (integrin subunit alpha 7): green, (biallelic; Muscular dystrophy, congenital, due to ITGA7 deficiency, MIM# 613204) PMID:34552617 PMID:9590299
- JAG2 (jagged canonical Notch ligand 2): green, (biallelic; Muscular dystrophy, limb-girdle, autosomal recessive 27, MIM# 619566; muscular dystrophy) PMID:33861953
- JPH1 (junctophilin 1): green, (biallelic; Congenital myopathy 25, MIM# 620964) PMID:39209426
- KBTBD13 (kelch repeat and BTB domain containing 13): green, (monoallelic; Nemaline myopathy 6, autosomal dominant (MIM# 609273; MONDO:0012237)) PMID:21104864 PMID:11731279
- KLHL40 (kelch like family member 40): green, (biallelic; Nemaline myopathy 8, autosomal recessive, MIM# 615348) PMID:23746549
- KLHL41 (kelch like family member 41): green, (biallelic; Nemaline Myopathy 9 (MIM#615731; MONDO:0014326)) PMID:24268659
- LAMA2 (laminin subunit alpha 2): green, (biallelic; Muscular dystrophy, congenital, merosin deficient or partially deficient, MIM# 607855; Muscular dystrophy, limb-girdle, autosomal recessive 23, MIM# 618138) PMID:30055037
- LARGE1 (LARGE xylosyl- and glucuronyltransferase 1): green, (unknown)
- LMNA (lamin A/C): green, (unknown)
- LMOD3 (leiomodin 3): green, (biallelic; Nemaline myopathy 10 (MIM# 616165; MONDO:0014513)) PMID:25250574 PMID:28815944
- MAMDC2 (MAM domain containing 2): amber, (monoallelic; Muscular Dystrophy MONDO:0020121, MAMDC2-related) PMID:37503746
- MAP3K20 (mitogen-activated protein kinase kinase kinase 20): green, (biallelic; Centronuclear myopathy 6 with fiber-type disproportion (MIM#617760; MONDO:0054695)) PMID:27816943
- MEGF10 (multiple EGF like domains 10): green, (biallelic; MEGF10-Related Myopathy MONDO:0013731) PMID:22101682 PMID:22371254
- MICU1 (mitochondrial calcium uptake 1): green, (biallelic; Myopathy with extrapyramidal signs, MIM# 615673) PMID:24336167 PMID:29721912
- MMS19 (MMS19 cytosolic iron-sulfur assembly component): red, (biallelic; Neurodegenerative disease, MONDO:0005559, MMS19-related) PMID:38411040
- MPDU1 (mannose-P-dolichol utilization defect 1): green, (biallelic; Congenital disorder of glycosylation, type If, MIM# 609180; MPDU1-CDG, MONDO:0012211) PMID:11733564 PMID:11733556
- MSTO1 (misato mitochondrial distribution and morphology regulator 1): green, (both monoallelic and biallelic; Myopathy, mitochondrial, and ataxia (MIM#617675)) PMID:28554942 PMID:28544275
- MT-ND2 (mitochondrially encoded NADH dehydrogenase 2): green, (mitochondrial; Mitochondrial disease (MONDO:0044970), MT-ND2-related) PMID:26258512 PMID:16738010
- MTM1 (myotubularin 1): green, (x-linked; X-linked myotubular myopathy MONDO:0010683) PMID:30232666 PMID:38982518
- MTMR14 (myotubularin related protein 14): amber, (monoallelic; {Centronuclear myopathy, autosomal, modifier of} (MIM#160150)) PMID:20400459 PMID:20817957
- MYBPC1 (myosin binding protein C1): green, (monoallelic; Congenital Myopathy 16 (MIM#618524)) PMID:31264822 PMID:31025394
- MYBPC3 (myosin binding protein C3): red, (biallelic; Cardiomyopathy with myopathy)
- MYH2 (myosin heavy chain 2): green, (both monoallelic and biallelic (but biallelic mutations cause a more severe disease form); Myopathy, proximal, and ophthalmoplegia MONDO:0011577) PMID:20418530 PMID:15548556
- MYH7 (myosin heavy chain 7): green, (monoallelic; MYH7-related skeletal myopathy MONDO:0008050) PMID:38982518 PMID:15322983
- MYL1 (myosin light chain 1): green, (biallelic; Myopathy, congenital, with fast-twitch (type II) fiber atrophy MIM#618414) PMID:30215711 PMID:40488356
- MYMK (myomaker, myoblast fusion factor): green, (biallelic; Carey-Fineman-Ziter syndrome MONDO:0009700) PMID:32333597 PMID:30065953
- MYMX (myomixer, myoblast fusion factor): green, (biallelic; Carey-Fineman-Ziter syndrome MONDO:0009700) PMID:35642635
- MYO18B (myosin XVIIIB): green, (biallelic; Klippel-Feil anomaly-myopathy-facial dysmorphism syndrome MONDO:0014689) PMID:25748484 PMID:27858739
- MYOD1 (myogenic differentiation 1): green, (biallelic; Congenital Myopathy 17 (MIM#618975)) PMID:26733463 PMID:31260566
- MYPN (myopalladin): green, (biallelic; Nemaline Myopathy (MIM#617336; MONDO:0018958)) PMID:28017374
- NEB (nebulin): green, (biallelic; Nemaline Myopathy 2 (MIM#256030; MONDO: 0009725)) PMID:25205138
- OPA1 (OPA1 mitochondrial dynamin like GTPase): red, (biallelic; congenital myopathy MONDO:0019952) PMID:38982518
- ORAI1 (ORAI calcium release-activated calcium modulator 1): green, (monoallelic; tubular aggregate myopathy MONDO:0008051) PMID:31448844 PMID:38982518
- PACSIN3 (protein kinase C and casein kinase substrate in neurons 3): amber, (biallelic; Congenital myopathy 27, MIM# 621343) PMID:38637313
- PAX7 (paired box 7): green, (biallelic; Congenital myopathy 19 (MIM#618578)) PMID:31092906
- PLEC (plectin): green, (biallelic; Muscular dystrophy, limb-girdle, autosomal recessive 17 (MIM#613723)) PMID:20624679 PMID:21109228
- POGLUT1 (protein O-glucosyltransferase 1): amber, (biallelic; Muscular dystrophy, MONDO:0020121, POGLUT1-related) PMID:33861953
- POMGNT1 (protein O-linked mannose N-acetylglucosaminyltransferase 1 (beta 1,2-)): green, (unknown)
- POMGNT2 (protein O-linked mannose N-acetylglucosaminyltransferase 2 (beta 1,4-)): green, (unknown)
- POMK (protein O-mannose kinase): green, (biallelic; Muscular dystrophy-dystroglycanopathy (congenital with brain and eye anomalies), type A, 12, MIM# 615249; Muscular dystrophy-dystroglycanopathy (limb-girdle), t) PMID:32907597 PMID:31833209
- POMT1 (protein O-mannosyltransferase 1): green, (unknown)
- POMT2 (protein O-mannosyltransferase 2): green, (unknown)
- PYROXD1 (pyridine nucleotide-disulphide oxidoreductase domain 1): green, (biallelic; Myofibrillar myopathy 8 MONDO:0014993) PMID:30345904 PMID:30515627
- RFC4 (replication factor C subunit 4): green, (biallelic; Morimoto-Ryu-Malicdan neuromuscular syndrome, MIM# 621010)
- RXYLT1 (ribitol xylosyltransferase 1): green, (biallelic; Muscular dystrophy-dystroglycanopathy (congenital with brain and eye anomalies), type A, 10, MIM# 615041) PMID:23217329 PMID:23519211
- RYR1 (ryanodine receptor 1): green, (both monoallelic and biallelic; Central core disease (MIM#117000); Minicore myopathy with external ophthalmoplegia (MIM#255320)) PMID:23553484
- SELENON (selenoprotein N): green, (biallelic; Muscular dystrophy, rigid spine, 1 (MIM#602771)) PMID:11528383
- SIL1 (SIL1 nucleotide exchange factor): green, (biallelic; Marinesco-Sjogren syndrome	(MIM#248800)) PMID:16282977 PMID:24176978
- SLC4A10 (solute carrier family 4 member 10): green, (biallelic; Neurodevelopmental disorder with hypotonia and characteristic brain abnormalities, MIM# 620746)
- SNUPN (snurportin 1): green, (biallelic; Muscular dystrophy, limb-girdle, autosomal recessive 29, MIM# 620793)
- SOX8 (SRY-box transcription factor 8): red, (biallelic; Neurodevelopmental disorder (MONDO:0700092), SOX8-related)
- SPEG (striated muscle enriched protein kinase): green, (biallelic; Centronuclear myopathy 5, MIM# 615959) PMID:25087613 PMID:30412272
- SRPK3 (SRSF protein kinase 3): green, (x-linked; Myopathy, MONDO:0005336, digenic SRPK3- and TTN-related) PMID:38429495
- STAC3 (SH3 and cysteine rich domain 3): green, (biallelic; Congenital myopathy 13 (MIM#255995)) PMID:28411587 PMID:28777491
- STIM1 (stromal interaction molecule 1): green, (monoallelic; tubular aggregate myopathy MONDO:0008051) PMID:38982518 PMID:31448844
- SYNE1 (spectrin repeat containing nuclear envelope protein 1): green, (biallelic; Emery-Dreifuss muscular dystrophy 4, autosomal dominant 612998) PMID:27782104 PMID:19542096
- TCAP (titin-cap): red, (biallelic; Muscular dystrophy, limb-girdle, autosomal recessive 7 (MIM#601954)) PMID:25055047 PMID:22029105
- TNNC2 (troponin C2, fast skeletal type): amber, (monoallelic; Congenital Myopathy 15 (MIM#62016)) PMID:33755597
- TNNT1 (troponin T1, slow skeletal type): green, (both monoallelic and biallelic; Nemaline myopathy 5 MONDO:0011539; Nemaline myopathy MONDO:0018958) PMID:10952871 PMID:32994279
- TNNT3 (troponin T3, fast skeletal type): green, (biallelic; Nemaline myopathy MONDO:0018958) PMID:33977145 PMID:29266598
- TOR1AIP1 (torsin 1A interacting protein 1): green, (biallelic; Muscular dystrophy, autosomal recessive, with rigid spine and distal joint contractures MIM#617072; Progeroid appearance) PMID:24856141 PMID:31299614
- TPM2 (tropomyosin 2): green, (monoallelic; Nemaline myopathy 4, autosomal dominant (MIM#609285)) PMID:17846275 PMID:23378224
- TPM3 (tropomyosin 3): green, (both monoallelic and biallelic; Congenital myopathy 4A, autosomal dominant (MIM#255310); Congenital myopathy 4B, autosomal recessive (MIM#609284)) PMID:26418456 PMID:18300303
- TRAPPC11 (trafficking protein particle complex subunit 11): green, (biallelic; Muscular dystrophy, limb-girdle, autosomal recessive 18 (MIM#615356)) PMID:23830518 PMID:26322222
- TRDN (triadin): green, (biallelic; Ventricular tachycardia, catecholaminergic polymorphic, 5, with or without muscle weakness, MIM# 615441) PMID:28202702 PMID:30649896
- TRIP4 (thyroid hormone receptor interactor 4): green, (biallelic; ?Muscular dystrophy, congenital, Davignon-Chauveau type (MIM#617066)) PMID:27008887 PMID:31794073
- TTN (titin): green, (biallelic; TTN-related myopathy MONDO:0100175) PMID:38429495 PMID:38982518
- TUBA4A (tubulin alpha 4a): green, (both monoallelic and biallelic; Congenital myopathy 26, MIM# 621225) PMID:41678358
- UNC45B (unc-45 myosin chaperone B): green, (biallelic)
- WSB2 (WD repeat and SOCS box containing 2): green, (biallelic; Luo-Agrawal neurodevelopmental syndrome, MIM# 621552)

Parent terms: is a Neurology and neurodevelopmental disorders
